# dipyrone

Organism: Homo sapiens
Source: DSigDB
Evidence: ChEMBL activity

Targets (3):
- ALOX12 (arachidonate 12-lipoxygenase, 12S type): Potency 12589.3 nM
- ALOX15 (arachidonate 15-lipoxygenase): Potency 25118.9 nM; Potency 12589.3 nM
- ALOX15B (arachidonate 15-lipoxygenase type B): Potency 25118.9 nM
